Relations of Homo sapiens KIAA0040 in MSigDB transcription factor motif sets, through Pathway Commons

KIAA0040 has its expression controlled by ETS2; ETV4; FOXO4; HNF4A.